Transcription factor: ZNF343 (zinc finger protein 343)
Species: Homo sapiens
Database: ChEA3 tissue library, pancreas
Content: genes co-expressed with the factor in samples of this tissue

Co-expressed genes (300):
GID4, POLR1B, ZNF45, FANCM, NHEJ1, TMEM81, AC093616.4, DCAF17, USP32, WDCP, ZNF235, TANGO6, STX6, GEMIN5, ZNF449, PCYT1A, LRRC37A17P, DCLRE1B, TAF1, ALKBH8, ZNF202, TTC27, TDRKH, POP1, INTS4,
TMLHE, DROSHA, FANCB, TAF5, UTP25, GTF2E1, DCAF1, MBLAC2, ARNT, PIGCP1, UTP14A, MAK16, NEIL3, RBAK, RBL1, CTNNBL1, TTLL11, TXNL4B, VWA8, TAF4B, NAT10, STRN, ODF2, PALB2, ZKSCAN4,
WDR75, C1orf216, PRPF4, NSMAF, RFWD3, ZBTB49, DDX10, METTL4, AKR1E2, NOC3L, AKAP10, PRMT3, ZNF75D, TAF1A, ADARB1, RP11-453E17.3, MARS2, PAK2, ZNF182, NUP160, ZMYM1, AP000275.65, RAD18, SKA3, HEATR6,
TWNK, S1PR5, DCAF6, TCFL5, HAUS6, SLF1, CAPZA1, IPO11, CCDC15, NDRG3, ZW10, CDK19, HEATR1, USP10, ZNF79, SF3B3, ZNF17, CCDC134, TRIP12, OXNAD1, SLC7A6OS, ZSCAN32, POLE3, VIPAS39, ZNF367,
P2RX5, PPWD1, CASP2, USP31, LIN9, PMS2P7, DUS2, NUP85, HPS5, ALG10, DPYD, SNTB2, TAF2, TRIM21, RECQL, MTRF1, EFTUD2, UTP4, IGLV5-52, TRIM32, CWC22, POLE2, LYAR, USP39, TRMT5,
ZKSCAN5, ZNF852, PIK3CA, ASXL2, STK38, CNOT1, ZBTB35, CORO1C, ZNF217, HK1, SF3A3, HNRNPA1P16, C18orf54, LEO1, HMGN4, ZCCHC4, HARS2, AC083899.3, KRT8P12, GART, RP11-474G23.1, MRE11, ZFP90, RFX5, ANKRD27,
ZNF485, SRGAP2D, TAF5L, MTBP, XPO7, ZSCAN20, ARL13B, NIN, NVL, INTS9, SMCHD1, HENMT1, AC108463.2, CTD-2207O23.3, DAXX, ANAPC1, GABPA, STK4, IMMT, ABCF2, PPM1G, ZNF2, C17orf67, RP11-298I3.5, NEMP2,
IPO8, MTIF2, NIP7, ORC2, CCNE2, HNRNPA1P10, ZNF222, RPA1, DCAF4, GLE1, BUD13, BMS1, KCTD9, KBTBD2, OGFOD1, THOC5, PHF20, RP11-717K11.2, XPO5, PMS1, RMI1, OSBPL11, ANKRD40, SEH1L, CPSF3,
ANAPC4, CCDC77, DUSP7, GS1-124K5.12, CIAO1, C5orf34, NOP2, EED, PARPBP, INTS2, MGME1, POLR3C, VEGFC, NUP50, ERI1, RINT1, RP11-23J9.7, MAT2B, AVEN, MED1, NOL11, NEDD1, ZSWIM3, DHX35, GEMIN4,
URB2, STIL, MCTS2, ZNF699, TNPO3, RTTN, NUP153, MRPS31P4, AATF, CD27, MAPK14, ARK2N, NDC80, RP2, TBC1D31, CKAP2, CKAP5, INTS7, PAPOLG, PARN, PYGL, DOCK11, NFYA, BRCC3, SLX4IP,
ANKIB1, ANP32E, SUV39H2, MCCC2, GTF2H1, GATA2, PPP1R18, NOLC1, FIGNL1, ZNF615, SIAH2, KIF14, NRF1, RAD51B, ZNF346, ERCC6, ATIC, TRA2A, TERF2, PUS7, ANXA2R, GTF2A1, TBCEL, FAM86JP, FASTKD3,
EIF2S3, MCM6, RP11-438J1.1, PSMC3IP, C22orf46P, JRKL, IFIT2, NUP188, VPS45, ASTE1, RP11-313P13.4, TFCP2, INTS13, CEP192, UTP6, DDX23, ZNF239, BCL2, ZBTB9, MSL3, MSTO2P, WASHC2C, WRN, METTL3, OSBPL1A
